Organism: Homo sapiens
Source: ChEA3, ReMap ChIP-seq library
Content: genes near the strongest ChIP-seq peaks of the factor, merged over experiments

Putative targets (1444):
HOXB2 HOXB-AS3 HOXB-AS1 HOXB-AS2 HOXB1 IRF2BP2 MIR10A HOXB4 TNFAIP3 MALAT1 H4C2 UBC MIR5188 MIR6124 H4C1 H3C1 P4HA2 PRKAR2B SLC22A4 H3C2 RN7SL862P TBC1D31 MIR5093 HIP1 DERL1
GATA2 MIR6132 ARL15 RTN4 AFDN H1-1 H2AC4 AFDN-DT NR2F2-AS1 MIR1469 CAVIN2 UCP3 RNU7-107P NR2F2 DLGAP1-AS2 GPR84 LINC01094 RNA5SP449 MIR3128 GATA2-AS1 BMP2K LINC00184 LINC01033 MIR3688-1 RNU6-194P
PPP1R15A APC HEXIM1 RNU6-927P IER5 LINC01485 HOXB5 NEAT1 CPEB4 TOP1 MIR4687 RNU4-75P ASIC4 DLGAP1-AS1 PLEKHA4 ST8SIA6 TRIB3 STIM1 GSE1 FRRS1 TMEM212 TMEM273 MIR223 HSPA1B RN7SL237P
LINC02525 LINC00880 GADD45A LINC00534 TBPL1 MIR612 NAV1 LINC01353 HBG1 SNHG32 NAV2-AS3 BHLHE40-AS1 RNU6-1138P RHAG USP15 MIR6125 USP48 PPP2R2D SNORD48 HSPA1A ZNF572 HSPA1L BHLHE40 YWHAG BGLT3
HINT3 RN7SL2 HEXIM2 STX2 LAMB3 KLF6 FAM89A SNORD52 RN7SL128P RN7SL697P PSMG4 RNU6-1283P TUBB2B NAIF1 SLC25A25 E2F3-IT1 HNRNPLL H4C5 POU2F1 H2BC3 LINC02038 H2BC7 FAM3A ODF1 H2AC7
CCDC26 PTP4A2 RNU2-52P BTG2-DT RBCK1 BTG2 H3C4 FTH1 SLC10A3 LINC00656 DUSP10 H3C3 TNIK RHOG CPED1 BCR AFF1 MIR4494 PRF1 RN7SL744P PLCD3 PIK3CG RN7SL466P RHOH EHF
HEMGN NFE2 COPZ1 RNF145 HNRNPA1 ACBD4 DENND4A CBX5 FAM174B RIPOR3 UBL4A ITGB1-DT MIR4470 ASPH LINC01629 NEK7 SDF2L1 B4GALT5 HOXB3 BEST1 HOXB6 CSRNP1 LINC01585 LSM2 EPB41
SCAF4 ZC3HAV1 RN7SL174P RNU6-1224P LINC01132 INTS13 FGFR1OP2 SERP2 EGOT GAB2 ZNF175 LINC02212 WBP1L GMPPA DRC10 TPCN1 MACC1 LINC00173 FOXO3 ZEB2-AS1 TSHZ1 RAB11FIP1 PLCL1 MIR7159 ETS2
RNA5SP443 ARHGAP4 FAM20B NAA10 RN7SL735P RNU6-454P CCDC116 TMIGD1 FCRLB MAP1LC3B2 TXNDC2 MIR1288 PDIK1L SLC38A12 PTPN1 ARF6 NAT9 PTGR3 ZNF385A HADH H2BC8 UCP2 LNPEP SERPINB1 LINC01016
H2AC8 YDJC LINC00311 ARHGAP18 MIR3922 DNAJB1 MIR639 MIR148B ZEB2 RN7SKP241 MIR548H3 GOLIM4 DUSP1 LINC02416 DUSP12 SLC6A6 RNU6-1077P RNF19B MIR145 G0S2 E2F3 SH3BP5 RNA5SP240 MAP3K14 TMPRSS13
H4C4 CREB3L2 NRSN2-AS1 LINC02213 MYCL HS3ST3B1 TUSC8 CREG1 AKR1D1 HBD SNAP29 MIR4657 RNU6-141P PI4KA RAP2B HERC1 ANO10 ROR2 ABHD5 MRTFA WSCD2 H2BC12 RN7SL3 EYA3 CD69
H2AC12 MIR301B USP3 PLK3 MIR143 SLC2A1-DT IMMT MRPL35 RNA5SP124 RREB1 GALNT5 MIR3143 MIR130B SLC2A1 ZNF683 MYL4 ADGRF3 RAN NEIL3 RNU6-990P RN7SL215P DHRS13 LAPTM4B REV1 RN7SL356P
PLD1 TAFA2 PURB SERPINB6 NRSN2 NEMF MIR4779 MIR1208 RHOBTB1 ZMYND8 ENO1-AS1 MIR671 CHIT1 ENO1 SCARB1 LAGE3 AIFM1 HES1 TBX1 ACTB CCM2 DYNLT4 RAB33A SLC25A37 TMEM245
DDIT4-AS1 LAMB1 LGALS8-AS1 RNU6-128P H4C8 PTK2 LSM3 H4C9 TECR CLCN6 COLGALT2 BBS2 XPC ODAD1 LINC02912 SNHG15 GP1BB LYN CNOT10 TBC1D22B NR4A2 ATP5F1D EMP3 DCTN6 RNU6-950P
MAP4K3 CLECL1 LINC03040 NR4A3 ACTR3 BTBD19 MIR6728 VAPA TMEM217 CDCP1 PGBD2 LGALS8 ARAP1 ZNF692 LINC02905 WASL RNA5SP241 LINC01932 MGAT1 TERF2 H3C6 STARD10 CSF2 PTRH2 MTHFR
ACTN4 ARID1A VMP1 MIDN RNU7-85P LINC02543 SLCO2B1 TMBIM1 RNU6-817P CXXC5-AS1 IER3 IER3-AS1 SNORA9 FLOT1 MFHAS1 PER1 DDIT4 H2AC11 RN7SL197P MIR4645 NDRG4 H2BC11 ASIC3 MIR6501 NAPSA
NEIL2 H1-2 BLVRA HOXB8 LINC01992 ERI1 CDS2 RN7SL332P LINC02391 PIGP TTC3 MIR1207 PCNA ABT1 SPEN RNU6-682P MIR4444-1 PARD6B CBARP PTTG1IP RENBP ATP1A1-AS1 ABCB11 RNU6-560P HNRNPA3
CP RNF217-AS1 BTN3A2 RN7SL200P PKM ACSL1 TTLL4 VAMP2 SLC30A1 CXXC5 SPMIP3 ETV5 LINC00837 TNFSF10 RNU6-304P TUBB C14orf93 MIR6088 LINC01004 CREB1 DYNC2I1 SLC29A1 CHPF2 FLOT2 RNF217
SLC4A2 HSD17B14 TRIM58 PEX12 SACK1A ECE1 SCGB1A1 MIR4692 KMT2E PEX11G RNU6-227P KCNC3 ANTXR2 KMT2E-AS1 C19orf33 USP6NL KCNH2 VARS1 RNY3P11 ST6GALNAC1 RN7SL353P CEBPE LINC00885 AP2B1 ARL4A
RN7SL63P TRIT1 MIR3692 MIR619 ZNF627 MYMX SELPLG STPG1 STARD9 ELOF1 RNF130 DNAJC1 CDK5 LUZP6 DPAGT1 MRPL40 FRMD8 TUBB2A MIR185 EXOSC9 RNU6-189P MBD6 IL6 VIM IKZF1
ZNF358 NIPAL3 PRTFDC1 DDIT3 SNORD118 LINC01011 NQO2 XPO7 ANKRD33 OR2AT4 SERTAD2 MDC1 RNF24 ADCY10 NR1H2 ATP13A3-DT RNF187 TRANK1 C1D ANKRD11 UBALD2 ZNF764 HSP90AB1 MIR4666A MIR3936
UNC45A SUSD1 UXT UXT-AS1 SPG7 TMEM107 NCAPG2 XPR1 EGLN3-AS1 SLC25A45 MAML1 DAP TULP2 GDF2 LMOD1 MIR616 SIRT4 MIR4286 SINHCAF CBR1 FNDC3B CHCT1 LYRM9 FAF2 SCN9A
SMAD7 GART NBEAL2 ZNF444 ADIPOR2 BMI1 BTN1A1 C8orf74 SPINK4 SGMS1-AS1 PCBP1-AS1 GPX6 NCOA7-AS1 RCSD1 VIM-AS1 C2CD2L ABCB8 XXYLT1-AS2 SCYL2 PTPRC DEPDC4 MAPK1 LRRC8B MAPKAPK3 TGM2
CRPPA AREG BEST4 RNU7-169P LINC01517 LINC01962 MBOAT4 CISH ZFYVE28 SGMS1 CDC14A MYO1G SON MAN1A1 ARMC5 LINC00881 CFAP99 FADS1 PHOSPHO1 MIER1 OR11L1 DNAI4 LINC00886 RNU4-1 TMEM214
APLP2 BTBD1 MIR4515 DCAF6 SPCS3 THRB CPLANE2 SAXO5 RN7SL36P RANBP3 LINC01816 COMMD3-BMI1 PXT1 SCYL1 SKAP1 ZNF280A KCTD20 NUCB1 SETD4 NEMP1 LINC00431 HBB ZNF280B KCNE4 THRB-AS1
PHF23 RNU6-992P FUNDC2 COMMD3 NAB2 AATBC PKMYT1 RNU4-2 LINC02139 BORCS6 MAZ MTFR1L RNU7-55P SDE2 ZP3 IL1R1 RNU6ATAC41P NARF-IT1 F8 PTBP3 SLC22A5 LINC00578 EIF5 SMARCD3 KIAA0513
MIR3936HG PDCD4-AS1 PDCD4 MXI1 ANKRD12 ETFBKMT GREP1 RNA5SP450 NDUFV2-AS1 SLC6A9 RNU7-186P CCDC9 LINC00870 SNORA28 RN7SL709P RNA5SP478 RN7SL728P ATG9B ANO6 GRAP2 CHMP1B ABALON LINC01942 PPIL2 RAB8B
RN7SKP197 YIF1B HSD11B1 TANGO2 GPX5 CHMP1B-AS1 NOS3 CLDN15 RNA5SP89 TRMO EEF1G PIP5KL1 FAM187B PRKCB HDDC3 GABARAP ADGRB2 VSIG4 PIM1 EPAS1 SNORD7 HDAC5 ZNF747 ARHGAP17 ARVCF
TSEN34 CLIC1 HSD17B1 MBOAT7 CCDC12 BCYRN1 TAF3 PLEK JUND MSH5 RNU6-1243P RN7SL811P MIR3188 SPRY1 SSBP2 MPC2 CCDC71L MSH5-SAPCD1 CDC50A ELK1 FAM110D DUSP5 COASY DVL2 DCUN1D3
PLP2 DCTN2 ERI2 MRO LINC01778 H2BC26 LINC00847 NSMAF DPM2 KIAA0232 MIR548S LYRM1 ITGB3 TBX19 DYRK1A SIAH2-AS1 LINC02568 GRHL3 MIR6855 CYB5B H2AC25 FIS1 ATP1A1 NARF-AS1 CORO1C
ESYT2 RNU5E-6P PSAP RNF157 CCT6B CUL1 BRICD5 DAPK1 HEIH HSDL2-AS1 CFAP20 CCNA2 TMEM198 PAFAH2 TRAPPC10 BCL2L1 STX1A LIG3 LINC01607 TMSB4X LINC00676 SPAG6 SELENON LUADT1 C10orf95
ZNF3 HEY1 ANKRD33B NUP42 RNU6-131P SMAD3 GNGT2 SEPTIN5 RPL14 CHPF ABI3 TSPAN13 LINC01348 KIAA1958 TMEM161B-DT CALM1 ZNF688 RPL17 RPL17-C18orf32 RNA5SP72 GLRX2 MLX RN7SL502P FGGY CNOT4
RN7SL392P RDH13 YPEL1 SNORD58B MIR6883 RAPGEF2 SLC68A1 TMEM250 COPS6 PRELID2 BUB3 SNORD58A KIFC1 RPS9 MRPS18A TMEM161B LRR1 H1-3 CAPZA1 STK4 CIRBP STK4-DT C10orf95-AS1 LINC02577 FCRLA
MIR620 HPCAL1 EPS8L1 KCNK6 ST7L KIF22 PMAIP1 RPS29 KLF10 MIR3945 ADAM17 CDC27 SNORD58C PCK1 ENTPD3-AS1 UQCRHL MIR5684 H2BC6 HMGN4 JUNB IER2 STX10 RN7SL668P HSPB1 BBS12
CYP3A5 SIAH2 AMN1 PGP RNF168 LINC02457 MIR6822 LINC01063 AGO1 DDAH2 DDX59 MCHR1 ATP6V1B2 MIR1539 AGBL5 LBX2 LBX2-AS1 H2AX C18orf32 LINC01298 CXCL3 ST8SIA6-AS1 FGD6 KBTBD8 RELN
TUT1 LEKR1 CD70 RNU6-1088P VEZT YWHAZ C5orf47 ZNF843 TRDMT1 RN7SKP249 RNA5SP120 MBNL1 MIR101-2 CD53 HINFP RN7SL817P CA12 ATAD2B UBXN2A RN7SL649P ARMC7 CD59 RN7SL280P ZBTB39 PRG2
SLC2A12 KIF5A PPP1R12A-AS1 MIR1908 HROB STT3B CTPS1 MIR25 RNU7-124P MIR93 LINC01010 MIR106B AP4M1 LHFPL3-AS2 SMCO1 SLC5A3 FGF13 PXN MCM7 F11R CDC73 PRDM10 PRDM10-DT C19orf38 ELP5
SHB MRPS6 MIR3193 TMED1 NAMPT SPN GTPBP3 LINC01819 ILRUN ANO8 MIR4638 TRIM41 LINC00434 EI24 FOS SRXN1 RN7SL1 DHRS9 PPP1R12A QPRT DOK2 SPHAR PRRT2 MIR4660 MIR4254
SPATA46 RNU4-8P RETREG3 ZCWPW1 MEPCE SNHG4 SNORA74D SNORA74A CYB561 RNU6-487P PRICKLE3 C2orf92 TAC3 FAM184A RNU6-1093P BBC3 LINC01623 ACTR1B GNPDA1 LINC01344 ADGRB3 MAPKAPK5 TUBG1 INTS6L-AS1 INTS6L
MIR3679 EIF4H RAPGEF6 PIEZO1 HOXB9 NHERF1 KISS1R ANKRD61 CTDNEP1 MIR3615 HIVEP1 SH2D6 MAPKAPK5-AS1 RNU6-176P ADGRE5 PRG3 CAPG ARID3A SLC4A8 CLTB KBTBD2 CDT1 RNU6-1205P SACK1F MIR4269
DLL3 ZFPM1 SLC35E4 EIF1 ID1 H4C11 GPR183 DNAJB8 TSTD1 ZNF184 CPNE5 MIR5189 IQCN KAT2B SHLD1 ARHGEF12 SNORA80D SNORA24B CALHM6 AKIRIN2 RNA5SP216 MAPK13 RNU6-502P MLST8 HCG20
ATF7IP2 RNU6-1156P MAN1A2 DNAJC6 RNU6-83P ST6GALNAC6 IRF2BP1 ROPN1L CDKN2C RNA5SP187 GALNT6 TXNIP LINC01354 ACVRL1 FASTK CSPP1 H2BC4 H2AC6 OGFOD2 USF1 RNA5SP75 FOSB CNN1 ATP6V0E1 PLA2G2C
ST6GALNAC4 WT1-AS WT1 VEZF1 MIR6758 LYSMD3 CASP8 LAMTOR4 JMJD1C-AS1 PCGF1 LIN54 PPP1R35 NIPSNAP3B SESN2 BCAT1 LINC01841 LINC01215 FAF1 C1orf232 CYP3A43 ARID1B TRAPPC14 H4C12 RN7SL685P TRIM7
MIR4658 ROPN1L-AS1 RNA5SP236 MIR1284 RNA5SP44 RNU6-756P ASAH1 NRROS INSIG1 STT3A CRADD HOXC4 CDC37 PIGX USP25 UBXN10 ADGRV1 DUSP13B RNU6-1255P TM6SF1 SNHG30 MIR6131 GPR137 LATS1 PRELID3B
H2BC14 PINK1 TUBA4A LINC01703 DIPK1A H2AC14 DNAJB2 MIR6084 NAGLU RNU7-38P MKLN1-AS AVL9 NR1D1 MNX1-AS1 NSD2 TBC1D7 ISOC1 SCRT2 MIR146B LSM5 RNU6ATAC4P HIBCH INPP1 GTF3C5 MNX1
NACC2 MIR4466 GSDME GSTP1 ZNF768 MIR1293 LINC01619 MIR4756 MIR1205 PC RN7SL265P TEAD1 LINC00629 RARA-AS1 LINC01484 GMFG GUCA1B PFN1 SAMD4B TMUB1 SFXN2 ZNF593 KIF13A USP10 PES1
MCOLN1 STT3A-AS1 RAB9A ZC3H8 MAGIX MOB1A CD47 ARL3 TCN2 KLHL41 MIR4284 JUN NFYC-AS1 MIR1182 ACSL3 PPP1R14C TMEM63B CLDND1 LRRN2 SND1-IT1 MIR3945HG BYSL ENO3 NMU ADGRG1
RN7SKP78 MED20 R3HDM4 MIR6854 RNU6-471P JUN-DT MIR6747 CUEDC2 MPP1 SLC60A2 NFYC GOLGA7 MRPL14 LINC02901 RNU6-1183P ADD2 PFKFB3 HECTD4 TIMM17A HOXC8 PCED1B H2BC15 MTA2 SARAF TOMM34
RNASET2 CEP68 CCDC142 LIN28A PHACTR4 AMIGO2 DRAXIN MIR4750 HS1BP3-IT1 HMX2 SOS1 TTC31 ZNF787 ETV1 MAD2L2 GDF15 WDR88 HOOK3 MIR4469 MAN2A2 CARINH AATF PNP BAX RIC1
RNF170 LINC02037 AMPD3 RNU6-307P LINC01431 SLC20A1 VCL GZF1 TFRC RNU4ATAC15P RNU5A-1 H2AC15 TBC1D2 UGP2 LINC02308 STON2 RALGDS CNPY4 RMDN3 TAF6 FPR3 GCHFR BNIP5 BCLAF1 NCAPH
IFT70A PLEKHF2 MYH9 SNORD13E THUMPD3-AS1 TSPAN3 NDUFV2 CMIP RYBP RNU7-96P STMN1 EXTL1 TSEN15 ACTR3C LRRC61 H3C10 RAB4A BTG1 LINC02036 KIF2A NUP210L PCED1B-AS1 C6orf89 MIR3155A CFAP276
ELAPOR1 RNY4P28 HOXB-AS4 GDF9 UQCRQ TMEM230 GMPR RARRES2 ZBED10P RN7SKP230 PSMC3IP REPIN1 ZNF217 ZSCAN12 HCG11 BICDL3P ZSWIM8 MIR3917 ID2 TNRC6B ATP5F1E SLC7A8 HDGF LEAP2 PRSS16
PHC2 MIR591 RN7SL329P PIP5K1B SLC39A10 SNORA59A MEF2D NRBP1 GALP TF PPIL1 RALA ERN1 SNORD87 ANGPTL6 CHCHD1 PPP1R14A AGAP3 SEC22C ELOVL6 RNU1-70P SETD5 SHFL SNORD96B SLC25A51
PLEKHB2 ELL2 COX4I2 HAPSTR1 TOM1L1 RHPN1-AS1 NT5DC4 RN7SL418P BCAS1 NEU1 NCR2 RHPN1 H2BC5 NKTR ATG16L2 ROM1 MRPL53 CIC ZNF703 HSDL1 LINC02539 SENP7 CYRIA FNIP1 DNAAF1
DEPP1 SYT5 TES SNORA56 MIR6793 MACROH2A1 SNHG6 SLC1A5 EML3 VPS37C FZD4 SNX1 LINC01827 ENTHD1 SELENOV IBA57-DT IBA57 RNA5SP200 MIR424 MNX1-AS2 CIAO2A MKLN1 MBLAC1 LINC00958 MTHFD2
CACYBP ECSIT LINC-PINT MIR3175 AKT1S1 PNKP CUL9 PAQR4 MIR503HG TBC1D17 H2AC13 LY6G6C ERF RNU4ATAC MIR5584 LINC01220 TRIM63 RNU6-615P ST6GAL1 NUMBL ZNF526 GSK3A SAMSN1 SSH1 ZBED11
DEDD2 RNU6-152P FBXL5 TMEM263 DNAAF10 UBE3D DOP1A RN7SL636P LZTR1 RWDD2B H2BC13 SMASR ADM SDC4 H3C12 CARMN H2AC17 PLA2G12A BCAS4 RNU6-880P SSR3 PHF1 SLC16A5 PNO1 CLLU1
IL6ST ZNF77 H2BC17 PDE4A WIPI1 PGPEP1 MIR503 ITPR1 SAMSN1-AS1 MYB ODAD4 ACLY KAT6B STK17B ATP2B4 APOLD1 RNU6-970P TSPAN14 TMEM248

Transcription factor: MEIS2 (Meis homeobox 2)
